Organism: Homo sapiens
Source: miEAA, miRTarBase mature

microRNAs (9):
hsa-miR-6856-5p hsa-miR-6758-5p hsa-miR-3916 hsa-miR-4747-3p hsa-miR-6859-5p hsa-miR-3125 hsa-miR-4745-3p hsa-miR-1538 hsa-miR-6768-3p

microRNA set: FAM160A1
